Organism: Danio rerio
Source: Gene Ontology annotations
Aspect: biological process
Evidence codes: ISS sequence or structural similarity

Genes annotated directly (1):
- slc38a2 (solute carrier family 38 member 2): involved in, ISS

GO term: amino acid import
The directed movement of amino acids into a cell or organelle.
Identifier: GO:0043090
Synonyms: amino acid uptake
Parent terms: is a amino acid transport
